SOX6 (SRY-box transcription factor 6)
Homo sapiens, TransmiR v3, ChIP-seq

Level 1: binding at a predicted promoter (227):
hsa-let-7c, hsa-mir-101-2, hsa-mir-10396a, hsa-mir-10397, hsa-mir-10525, hsa-mir-107, hsa-mir-11401, hsa-mir-1180, hsa-mir-1183, hsa-mir-1185-1, hsa-mir-1185-2, hsa-mir-1200, hsa-mir-12118, hsa-mir-12119, hsa-mir-12122, hsa-mir-12128, hsa-mir-12136, hsa-mir-1243, hsa-mir-1256, hsa-mir-125b-2, hsa-mir-1271, hsa-mir-1284, hsa-mir-1293, hsa-mir-1296, hsa-mir-1301,
hsa-mir-1302-10, hsa-mir-1302-11, hsa-mir-1302-2, hsa-mir-1302-3, hsa-mir-1304, hsa-mir-130b, hsa-mir-1343, hsa-mir-144, hsa-mir-150, hsa-mir-153-2, hsa-mir-1538, hsa-mir-181a-2, hsa-mir-181b-2, hsa-mir-1827, hsa-mir-1843, hsa-mir-200a, hsa-mir-200b, hsa-mir-23b, hsa-mir-24-1, hsa-mir-2467, hsa-mir-26a-2, hsa-mir-26b, hsa-mir-27b, hsa-mir-29b-2, hsa-mir-29c,
hsa-mir-301b, hsa-mir-3064, hsa-mir-3122, hsa-mir-3132, hsa-mir-3134, hsa-mir-3137, hsa-mir-3143, hsa-mir-3145, hsa-mir-3148, hsa-mir-3150b, hsa-mir-3179-1, hsa-mir-3180-4, hsa-mir-3193, hsa-mir-326, hsa-mir-3622b, hsa-mir-3648-2, hsa-mir-3649, hsa-mir-3664, hsa-mir-3675, hsa-mir-3677, hsa-mir-3679, hsa-mir-3680-2, hsa-mir-381, hsa-mir-3913-1, hsa-mir-3913-2,
hsa-mir-3926-2, hsa-mir-3929, hsa-mir-4260, hsa-mir-4276, hsa-mir-4289, hsa-mir-429, hsa-mir-4304, hsa-mir-4309, hsa-mir-4317, hsa-mir-4429, hsa-mir-4437, hsa-mir-4440, hsa-mir-4441, hsa-mir-4468, hsa-mir-4477a, hsa-mir-4479, hsa-mir-4484, hsa-mir-4495, hsa-mir-451a, hsa-mir-4521, hsa-mir-4522, hsa-mir-4526, hsa-mir-455, hsa-mir-4632, hsa-mir-4633,
hsa-mir-4640, hsa-mir-4647, hsa-mir-4659b, hsa-mir-4660, hsa-mir-4672, hsa-mir-4677, hsa-mir-4678, hsa-mir-4681, hsa-mir-4696, hsa-mir-4716, hsa-mir-4718, hsa-mir-4726, hsa-mir-4728, hsa-mir-4729, hsa-mir-4732, hsa-mir-4734, hsa-mir-4757, hsa-mir-4761, hsa-mir-4784, hsa-mir-4785, hsa-mir-4793, hsa-mir-4795, hsa-mir-4796, hsa-mir-4802, hsa-mir-4804,
hsa-mir-487b, hsa-mir-4999, hsa-mir-5004, hsa-mir-5047, hsa-mir-5093, hsa-mir-5186, hsa-mir-5187, hsa-mir-5188, hsa-mir-5190, hsa-mir-5192, hsa-mir-5194, hsa-mir-539, hsa-mir-544a, hsa-mir-548aa-2, hsa-mir-548al, hsa-mir-548h-2, hsa-mir-548o, hsa-mir-548v, hsa-mir-548z, hsa-mir-549a, hsa-mir-5584, hsa-mir-5589, hsa-mir-563, hsa-mir-564, hsa-mir-568,
hsa-mir-5684, hsa-mir-5688, hsa-mir-5690, hsa-mir-5696, hsa-mir-5698, hsa-mir-5702, hsa-mir-5707, hsa-mir-5708, hsa-mir-582, hsa-mir-589, hsa-mir-595, hsa-mir-603, hsa-mir-604, hsa-mir-606, hsa-mir-6072, hsa-mir-6073, hsa-mir-608, hsa-mir-6080, hsa-mir-6081, hsa-mir-612, hsa-mir-613, hsa-mir-6132, hsa-mir-616, hsa-mir-617, hsa-mir-618,
hsa-mir-620, hsa-mir-621, hsa-mir-626, hsa-mir-629, hsa-mir-649, hsa-mir-6504, hsa-mir-6505, hsa-mir-6508, hsa-mir-6513, hsa-mir-655, hsa-mir-661, hsa-mir-671, hsa-mir-6715b, hsa-mir-6724-3, hsa-mir-6730, hsa-mir-6744, hsa-mir-6745, hsa-mir-6753, hsa-mir-6772, hsa-mir-6773, hsa-mir-6775, hsa-mir-6784, hsa-mir-6787, hsa-mir-6796, hsa-mir-6810,
hsa-mir-6814, hsa-mir-6842, hsa-mir-6859-1, hsa-mir-6859-2, hsa-mir-6867, hsa-mir-6883, hsa-mir-6886, hsa-mir-7-1, hsa-mir-7-3, hsa-mir-7107, hsa-mir-7161, hsa-mir-759, hsa-mir-760, hsa-mir-7704, hsa-mir-7846, hsa-mir-7854, hsa-mir-7973-1, hsa-mir-8072, hsa-mir-8075, hsa-mir-8082, hsa-mir-885, hsa-mir-889, hsa-mir-938, hsa-mir-940, hsa-mir-9898,
hsa-mir-9986, hsa-mir-99a

Level 2: binding at a promoter supported by high-throughput data (201):
hsa-let-7i, hsa-mir-103a-1, hsa-mir-103a-2, hsa-mir-1226, hsa-mir-1227, hsa-mir-1236, hsa-mir-1244-1, hsa-mir-1253, hsa-mir-1254-1, hsa-mir-126, hsa-mir-1278, hsa-mir-1281, hsa-mir-1285-1, hsa-mir-1287, hsa-mir-1289-1, hsa-mir-1291, hsa-mir-1292, hsa-mir-1302-4, hsa-mir-1302-5, hsa-mir-1303, hsa-mir-1306, hsa-mir-1322, hsa-mir-146a, hsa-mir-147b, hsa-mir-1539,
hsa-mir-1908, hsa-mir-1914, hsa-mir-192, hsa-mir-194-1, hsa-mir-194-2, hsa-mir-208b, hsa-mir-21, hsa-mir-2116, hsa-mir-215, hsa-mir-223, hsa-mir-2277, hsa-mir-2278, hsa-mir-2909, hsa-mir-30b, hsa-mir-30c-1, hsa-mir-30d, hsa-mir-30e, hsa-mir-3115, hsa-mir-3128, hsa-mir-3130-2, hsa-mir-3140, hsa-mir-3142, hsa-mir-3146, hsa-mir-3150a, hsa-mir-3157,
hsa-mir-3160-1, hsa-mir-3163, hsa-mir-3181, hsa-mir-3189, hsa-mir-3192, hsa-mir-320a, hsa-mir-324, hsa-mir-33a, hsa-mir-3611, hsa-mir-3614, hsa-mir-3618, hsa-mir-3646, hsa-mir-3651, hsa-mir-3654, hsa-mir-3662, hsa-mir-3684, hsa-mir-375, hsa-mir-378d-2, hsa-mir-3921, hsa-mir-4263, hsa-mir-4306, hsa-mir-4315-1, hsa-mir-4315-2, hsa-mir-4424, hsa-mir-4434,
hsa-mir-4435-1, hsa-mir-4438, hsa-mir-4444-1, hsa-mir-4448, hsa-mir-4451, hsa-mir-4453, hsa-mir-4457, hsa-mir-4470, hsa-mir-4485, hsa-mir-4503, hsa-mir-4504, hsa-mir-4506, hsa-mir-4512, hsa-mir-4515, hsa-mir-4523, hsa-mir-4639, hsa-mir-4642, hsa-mir-4644, hsa-mir-4646, hsa-mir-4651, hsa-mir-4706, hsa-mir-4707, hsa-mir-4720, hsa-mir-4721, hsa-mir-4723,
hsa-mir-4727, hsa-mir-4730, hsa-mir-4744, hsa-mir-4765, hsa-mir-4771-2, hsa-mir-4774, hsa-mir-4775, hsa-mir-4779, hsa-mir-4781, hsa-mir-4782, hsa-mir-484, hsa-mir-499a, hsa-mir-5000, hsa-mir-5001, hsa-mir-5009, hsa-mir-5089, hsa-mir-5091, hsa-mir-5094, hsa-mir-544b, hsa-mir-548d-1, hsa-mir-548o-2, hsa-mir-550a-1, hsa-mir-550a-2, hsa-mir-552, hsa-mir-554,
hsa-mir-558, hsa-mir-5585, hsa-mir-5591, hsa-mir-562, hsa-mir-5692b, hsa-mir-5697, hsa-mir-5706, hsa-mir-578, hsa-mir-580, hsa-mir-584, hsa-mir-586, hsa-mir-588, hsa-mir-591, hsa-mir-609, hsa-mir-6125, hsa-mir-624, hsa-mir-625, hsa-mir-628, hsa-mir-630, hsa-mir-635, hsa-mir-636, hsa-mir-643, hsa-mir-644a, hsa-mir-647, hsa-mir-6506,
hsa-mir-6511b-2, hsa-mir-6512, hsa-mir-6514, hsa-mir-6516, hsa-mir-664a, hsa-mir-6728, hsa-mir-6735, hsa-mir-6741, hsa-mir-6748, hsa-mir-6752, hsa-mir-6758, hsa-mir-6759, hsa-mir-6766, hsa-mir-6781, hsa-mir-6786, hsa-mir-6789, hsa-mir-6802, hsa-mir-6803, hsa-mir-6804, hsa-mir-6805, hsa-mir-6806, hsa-mir-6809, hsa-mir-6812, hsa-mir-6816, hsa-mir-6827,
hsa-mir-6832, hsa-mir-6840, hsa-mir-6843, hsa-mir-6844, hsa-mir-6852, hsa-mir-6853, hsa-mir-6854, hsa-mir-6859-3, hsa-mir-6861, hsa-mir-6862-1, hsa-mir-6862-2, hsa-mir-6864, hsa-mir-6865, hsa-mir-6866, hsa-mir-6869, hsa-mir-6878, hsa-mir-6884, hsa-mir-7106, hsa-mir-7111, hsa-mir-761, hsa-mir-762, hsa-mir-7851, hsa-mir-8077, hsa-mir-877, hsa-mir-933,
hsa-mir-95
